Organism: Homo sapiens
Source: UniBind robust binding sites (part 4 of 9)
Method: ChIP-seq peaks with a well-placed motif match, within 1000 bases of a transcription start site; from most of the collection's experiments

Genes with a site, most supported first, continued:
PLCE1, PDLIM1, ENTPD1, TM9SF3, SLIT1, FRAT2, ENSG00000225850, MMS19, UBTD1, PI4K2A, MARVELD1, ZFYVE27, AL139241.1, HPSE2, PAX2, FBXW4, AC010789.2, NOLC1, C10orf95-AS1, CNNM2, LOC107984265, CALHM1, STN1, SLK, ENSG00000289744,
LOC102724351, SFR1, ITPRIP, XPNPEP1, ADD3, ADD3-AS1, MXI1, ENSG00000233547, NHLRC2, DCLRE1A, TDRD1, GFRA1, EMX2, CACUL1, EIF3A, ENSG00000289126, MIR4681, ENSG00000282413, MCMBP, ENSG00000285955, FAM24B, C10orf88B, C10orf88, HMX3, CPXM2,
NKX1-2, LHPP, FANK1, LINC00601, DOCK1, INSYN2A, FOXI2, ENSG00000279725, MKI67, ENSG00000289087, MGMT, ENSG00000235010, LINC02870, INPP5A, ADGRA1, ENSG00000256925, VENTX, ADAM8, ZNF511, ZNF511-PRAP1, FUOM, ENSG00000254536, IFITM1, RNH1, HRAS,
MIR210, MIR210HG, EPS8L2, SNORA52, PNPLA2, CHID1, TOLLIP, TOLLIP-DT, MOB2, DUSP8, KRTAP5-AS1, CTSD, AC051649.1, TSSC4, KCNQ1OT1, NAP1L4, TRIM68, OR51E1, OR51A8P, APBB1, TRIM3, EIF3F, LMO1, STK33, DENND2B,
TMEM41B, SBF2-AS1, ADM, KC877392.1, MICAL2, FAR1, CALCA, TMEM86A, PTPN5, MRGPRX8P, E2F8, NAV2-AS4, ENSG00000171714, FANCF, SVIP, AC006299.1, MPPED2, PAX6, RCN1, WT1, NAT10, CAT, CD44, CD44-DT, SLC1A2,
SLC1A2-AS2, FJX1, ALKBH3-AS1, AC087521.3, RPL34P22, TSPAN18, ENSG00000254427, AC018716.2, SLC35C1, AC044839.3, MAPK8IP1, FREY1, AC068385.1, CHRM4, AC090589.2, ARFGAP2, ACP2, SLC39A13, SLC39A13-AS1, MTCH2, FNBP4, PTPRJ, YPEL4, CLP1, CCDC86,
AP000777.2, SLC15A3, TMEM258, FEN1, MIR611, ASRGL1, AP003306.2, TUT1, ENSG00000255508, B3GAT3, INTS5, TMEM179B, AP001160.3, CHRM1, PLAAT5, PLAAT3, MARK2, RNU6-1306P, RCOR2, ENSG00000288852, STIP1, ENSG00000289486, NUDT22, ENSG00000289058, PYGM,
SF1, ENSG00000269038, MAP4K2, EHD1, MIR194-2HG, ARL2, ARL2-SNX15, SNX15, TM7SF2, AP003068.1, SYVN1, CAPN1, CAPN1-AS1, SLC22A20P, TIGD3, ENSG00000289231, ENSG00000290057, ENSG00000289259, AP000769.6, ENSG00000279243, EHBP1L1, ENSG00000289339, PCNX3, RELA, RELA-DT,
OVOL1, MUS81, EFEMP2, GAL3ST3, ENSG00000289560, RIN1, MRPL11, ZDHHC24, RCE1, SYT12, AP001885.2, POLD4, AP003419.3, CARNS1, CORO1B, CDK2AP2, ENSG00000289343, ENSG00000231793, ALDH3B2, FAM86C2P, ENSG00000289908, MRGPRF, LOC338694, ENSG00000260877, PPFIA1,
ENSG00000289074, ALG1L9P, INPPL1, CLPB, STARD10, ENSG00000285693, ATG16L2, AP002761.2, FAM168A, UCP3, P4HA3, P4HA3-AS1, LIPT2, LIPT2-AS1, ENSG00000255136, WNT11, LRRC32, ACER3, KCTD14, USP35, KCTD21, GAB2, NARS2, LOC124902727, CREBZF,
AP003128.1, ENSG00000197692, CHORDC1, ENSG00000280367, CEP295, MRE11, ANKRD49, ARHGAP42, WTAPP1, GRIA4, ENSG00000255403, NPAT, ATM, EXPH5, LOC124902752, ARHGAP20, LAYN, HSPB2, HSPB2-C11orf52, DIXDC1, ENSG00000227487, TMPRSS5, RNU6-1107P, USP28, RBM7,
C11orf71, ENSG00000255663, APOC3, SIDT2, AP000757.2, FXYD6, TMPRSS13, KMT2A, ARCN1, HYOU1, RNF26, THY1, NECTIN1, ENSG00000254854, POU2F3, GRIK4, BLID, JHY, GRAMD1B, VWA5A, ROBO3, CCDC15, CCDC15-DT, HYLS1, GSEC,
ETS1, MIR6090, BARX2, TMEM45B, ZBTB44-DT, ZBTB44, ADAMTS8, ADAMTS15, AP000911.1, NCAPD3, VPS26B, FBXL14, AC005293.1, FOXM1, RHNO1, THCAT155, AC006206.1, CD9, PLEKHG6, NCAPD2, MRPL51, PTMS, PEX5, AC018653.1, FAM66C,
ENSG00000214826, LOC374443, CLEC9A, ENSG00000256803, CREBL2, CDKN1B, APOLD1, H4C16, ARHGDIB, STRAP, DERA, PLCZ1, PDE3A, ABCC9, C2CD5, ENSG00000250166, ETNK1, ETNK1-DT, SOX5, BHLHE41, CCDC91, AC022364.1, FAR2, AC012150.1, DENND5B,
DENND5B-AS1, ETFBKMT, ENSG00000256372, BICD1, BICD1-AS1, ZCRB1, ENSG00000273015, ARID2, ENSG00000289229, ENSG00000289046, SLC38A2, SLC38A2-AS1, RPAP3, ENSG00000257433, RAPGEF3, SLC48A1, AC121338.1, ASB8, ADCY6, ADCY6-DT, RHEBL1, LMBR1L, TROAP, DNAJC22, FAM186B,
AQP2, AQP6, DIP2B, ATF1, CSRNP2, AC068987.2, ACVRL1, AC025259.1, TNS2-AS1, IGFBP6, CSAD, ZNF740, MYG1-AS1, ATP5MC2, HOXC13, AC023794.5, ZNF385A, AC068789.1, OR6C70, RDH5, DNAJC14, TMEM198B, RDH16, INHBE, DDIT3,
LOC128125814, METTL1, EEF1AKMT3, ENSG00000257921, MON2, PPM1H, RXYLT1, SRGAP1, XPOT, TBC1D30, WIF1, TMBIM4, ENSG00000228144, CAND1, AC078777.1, SLC35E3, LGR5, RAB21, TRHDE, ENSG00000236333, ENSG00000257287, GLIPR1L2, KRR1, PHLDA1, ENSG00000257839,
OSBPL8, ENSG00000257526, PPP1R12A, PPP1R12A-AS1, METTL25, CCDC59, AC091214.1, RLIG1, DUSP6, AC090016.1, ENSG00000245904, ENSG00000257345, AC138123.1, ENSG00000257512, ENSG00000257847, USP44, NTN4, ENSG00000285030, CFAP54, BLTP3B, BLTP3B-DT, ENSG00000257489, GOLGA2P5, SCYL2, DEPDC4,
ANO4, LINC00485, NFYB, TXNRD1, CHST11, RFX4, ABTB3, PWP1, PRDM4, FICD, LINC01498, SART3, TMEM119, ACACB, TRPV4, MIR4497, GLTP, AC007834.1, TCHP, IFT81, ANAPC7, ERP29, TMEM116, RPH3A, CFAP73,
DRC10, TPCN1, AC012157.2, LINC00173, AC125603.3, HRK, TAOK3, SUDS3, LOC124903031, SRRM4, AC004263.1, UNC119B, AC069234.1, P2RX4, ENSG00000256742, TMEM120B, RHOF, CFAP251, MLXIP, LRRC43, RSRC2, KNTC1, HIP1R, AC145423.3, AC068790.4,
AC068790.6, ENSG00000255965, ENSG00000280354, ENSG00000280097, SLC15A4, LINC02418, AC055717.2, STX2, RAN, ADGRD1, ENSG00000279128, EP400, LINC02361, AC138466.1, AC148477.10, P2RX2, ZMYM5, AL355001.2, GJB6, XPO4, MIPEPP3, LOC101928764, MIPEP, PCOTH, ENSG00000273167,
ENSG00000253771, ENSG00000291041, MTMR6, LOC105370122, USP12, ENSG00000230641, RPL21, ENSG00000234772, ENSG00000275294, MTUS2, UBL3, LINC00427, ENSG00000225039, UBE2L5, N4BP2L1, MAB21L1, SMAD9, SUPT20H, LHFPL6, SLC25A15, KBTBD6, KBTBD6-DT, MTRF1, DNAJC15, LINC01198,
ESD, RB1, RB1-DT, ENSG00000287599, KPNA3, AL136301.1, ENSG00000176124, ENSG00000275559, ENSG00000276089, AL137060.3, ENSG00000291255, DIAPH3, TDRD3, PCDH9, PSMD10P3, LMO7-AS1, CLN5, ENSG00000283208, OBI1, LINC01038, SLITRK6, ENSG00000289878, GPR180, DNAJC3, DNAJC3-DT,
RAP2A, AL442067.3, AL445223.1, ZIC5, GGACT, TPP2, EFNB2, LIG4, ABHD13, LINC00676, PROZ, GRTP1, RASA3, AL161668.4, HNRNPC, TRAJ28, TRAJ27, CEBPE, BCL2L2, SLC22A17, DHRS2, DHRS4L1, REC8, IPO4, AL136295.17,
NYNRIN, SDR39U1, ENSG00000258744, FOXG1, LINC01551, COCH, ENSG00000258474, NPAS3, PPP2R3C, PRORP, ENSG00000258790, PSMA6, LOC105370455, ENSG00000286099, DORIP1, ENSG00000258633, KLHL28, TOGARAM1, KLHDC1, ARF6, AL079307.2, NID2, TXNDC16, GPR137C, STYX,
DDHD1, DDHD1-DT, AL365295.1, LOC124903317, CNIH1, FBXO34, FBXO34-AS1, NAA30, DACT1, DHRS7, C14orf39, SIX1, PRKCH, HIF1A, ENSG00000258777, SGPP1, AL161756.1, ENSG00000289290, PLEKHH1, AL391262.1, GALNT16, AL359317.1, PLEKHD1, AL157996.2, SLC8A3,
ADAM21, SYNJ2BP, SYNJ2BP-COX16, MAP3K9, MAP3K9-DT, SNORD56B, DCAF4, PAPLN, AC005225.2, PNMA1, MIDEAS, MIDEAS-AS1, VSX2, NPC2, ISCA2, LTBP2, YLPM1, ACYP1, ZC2HC1C, FOS, ENSG00000289918, TGFB3, VASH1, ENSG00000258569, ANGEL1,
AF111169.2, AC007686.3, LINC02288, CIPC, ENSG00000259164, POMT2, GSTZ1, NRXN3-AS2, ENSG00000284959, AL136040.2, ENSG00000205579, SPATA7, PTPN21, ZC3H14, NRDE2, TTC7B, GPR68, RIN3, ITPK1, BTBD7, PPP4R4, AL049839.3, LOC124903372, C14orf132, LOC105370645,
VRK1, LINC01550, YY1, MEG3, MIR377, DIO3, DIO3OS, MIR1247, ENSG00000289049, HSP90AA1, WDR20, MOK, RNU6-244P, RCOR1, CDC42BPB, ENSG00000289207, EIF5, ENSG00000291313, AL049840.5, XRCC3, ZFYVE21, PPP1R13B, PPP1R13B-DT, ASPG, KIF26A,
ENSG00000289840, ENSG00000258748, ENSG00000279140, AHNAK2, CLBA1, BRF1, TEX22, MTA1, MTA1-DT, AL928654.2, CRIP1, ENSG00000257341, NIPA2, CYFIP1, ENSG00000248334, GOLGA8M, APBA2, NSMCE3, MTMR10, ENSG00000259720, TRPM1, LINC02352, OTUD7A, GREM1, GOLGA8A,
MEIS2, ENSG00000288808, SPRED1, GPR176-DT, ENSG00000259239, ANKRD63, GCHFR, RHOV, ENSG00000274798, ENSG00000259838, JMJD7-PLA2G4B, JMJD7, AC020659.2, VPS39, ENSG00000261002, STARD9, CDAN1, TTBK2, CCNDBP1, AC068724.1, LOC124903478, TP53BP1, ENSG00000262560, GOLM2, ENSG00000289277,
SPG11, ENSG00000259342, SEMA6D, SLC12A1, MYEF2, CTXN2, TRPM7, LOC128092252, PIGB, PIGBOS1, CCPG1, PIERCE2, PRTG, RFX7, TCF12, CGNL1, CCNB2, ENSG00000259238, AC037433.1, ENSG00000286457, ENSG00000259564, APH1B, AC007950.2, USP3, USP3-AS1,
DAPK2, SNX22, RBPMS2, MTFMT, CILP, MAP2K5, MAP2K5-DT, ENSG00000260007, ITGA11, CORO2B, ANP32A, AC027088.2, TLE3, LARP6, THSD4, ADPGK-AS1, HCN4, PML, AC023300.1, CCDC33-AS1, CYP11A1, ENSG00000261821, AC090826.2, ENSG00000277718, SEMA7A,
AC100835.1, CLK3, ULK3, FAM219B, RPP25, SCAMP5, NEIL1, ENSG00000275645, MAN2C1, ENSG00000260274, PTPN9, ENSG00000260235, SNX33, CIMAP1C, UBE2Q2, ETFA, AC027243.1, SCAPER, CTSH, MINAR1, CTXND1, ARNT2, CEMIP, MEX3B, BNC1,
ADAMTSL3, ENSG00000291028, WDR73, ZNF592, ALPK3, PDE8A, ENSG00000291212, HAPLN3, ABHD2, AC013565.3, RNU7-195P, MIR9-3, LOC105371031, MESP1, RN7SL346P, ENSG00000214433, ZNF774, IQGAP1, CRTC3, FES, ENSG00000258384, VPS33B, VPS33B-DT, AC068831.6, ENSG00000284946,
AC091544.4, ENSG00000258611, MIR1469, ARRDC4, LINC02251, IGF1R, PGPEP1L, TTC23, LRRC28, AC090907.1, CHSY1, TARS3, CAPN15, ENSG00000277142, STUB1, STUB1-DT, ENSG00000279441, FBXL16, ANTKMT, ENSG00000279136, MIR662, SOX8, CEROX1, TPSP2, PERCC1,
ENSG00000279930, ENSG00000280062, CRAMP1, ENSG00000278987, NDUFB10, TBC1D24, AMDHD2, CEMP1, MIR3178, PRSS22, AC003965.2, HCFC1R1, THOC6, LOC124900372, AC108134.3, ZSCAN10, LINC00921, ENSG00000290183, ZNF263, ZNF174, ZSCAN32, VASN, UBALD1, MGRN1, ENSG00000261442,
DNAAF8, ANKS3, ZNF500, ALG1, METTL22, ENSG00000140650, TMEM186, CARHSP1-DT, GRIN2A, ATF7IP2, CLEC16A, AC009121.4, ENSG00000262703, SNN, ENSG00000262420, ZC3H7A, AC010654.1, PDXDC1, NDE1, CEP20, GPRC5B, DCUN1D3, AC005632.6, LINC01567, AC002551.1,
LOC100128079, XPO6, SBK1, LOC101928215, ENSG00000284685, MVP, KCTD13, ENSG00000247735, HIRIP3, INO80E, ALDOA, PPP4C, MAPK3, DCTPP1, ENSG00000260899, TMEM265, PHKG2, BCL7C, AC135048.2, ORAI3, ENSG00000261487, BCKDK, AC009088.3, ZNF843, RUSF1,
RUSF1-DT, LOC100421259, ENSG00000260909, VPS35, ORC6, HDIP1, GPT2, ENSG00000260281, LOC124903770, NKD1, SALL1, LOC105371256, ENSG00000260057, AKTIP, IRX6, MT3, CPNE2, ENSG00000279803, RSPRY1, PSME3IP1, CIAPIN1, COQ9, CCDC102A, ADGRG1, AC092118.2,
GINS3, AC009118.2, CNOT1, ENSG00000260851, CMTM4, MATCAP1, ENSG00000262691, HSD11B2, AC009061.1, ATP6V0D1, ATP6V0D1-DT, THAP11, EDC4, AC020978.6, ENSG00000279621, PLA2G15, SLC7A6, HAS3, CYB5B, LOC100420066, WWP2, PDXDC2P-NPIPB14P, PDXDC2P, ENSG00000290709, ENSG00000261348,
ZNF23, ENSG00000247324, ATXN1L, AC009053.2, PDPR2P, TMPOP2, WDR59, ZFP1, CHST6, ENSG00000291051, GABARAPL2, KARS1, ENSG00000166848, AC079414.3, LOC105371354, LINC01229, MAFTRR, GAN, ENSG00000197943, MPHOSPH6, ENSG00000261029, HSDL1, DNAAF1, WFDC1, ATP2C2,
KLHL36, USP10, CRISPLD2, LINC02139, AC092275.1, LINC00311, FENDRR, FOXL1, MAP1LC3B, AC134312.1, ENSG00000289563, ZNF469, MIR5189, MVD, ENSG00000224888, CDT1, APRT, ENSG00000261226, ENSG00000256982, ZNF778, ZNF778-DT, RPL13, ENSG00000200084, SPATA2L, CENPBD1P,
AFG3L1P, ENSG00000262133, ABR, SLC43A2, RN7SL105P, WDR81, RPA1, SMYD4, RTN4RL1-AS1, OVCA2, AC090617.10, ENSG00000262810, GGT6, SMTNL2, MIR6865, KIF1C, INCA1, ZNF232-AS1, ZNF232, C1QBP, PIMREG, AC004706.1, MIR4520-1, MIR4520-2, SLC13A5,
AC027763.2, BCL6B, ENSG00000279812, DVL2, ELP5, CTDNEP1, ENSG00000262302, CLDN7, GPS2, NEURL4, ENSG00000224647, CHRNB1, ENSG00000181222, MPDU1, MPDU1-AS1, FXR2, SAT2, KDM6B, TMEM88, CYB5D1, CNTROB, AC129492.2, TMEM107, ENSG00000266824, MIR4521,
BORCS6, ENSG00000279152, ENSG00000271002, RNF222, NDEL1, MYH10, PIK3R5, PIK3R5-DT, NTN1, TMEM220, TMEM220-AS1, ENSG00000285220, ENSG00000289964, MAP2K4, RPL21P122, ELAC2, LINC02093, AC005224.1, AC005863.1, TEKT3, ENSG00000251537, AC005324.5, ENSG00000260328, AC104024.3, ENSG00000225442,
COPS3, NT5M, RASD1, PEMT, AC020558.1, ENSG00000274836, RAI1-AS1, TOM1L2, DRG2, MYO15A, FLII, FOXO3B, ZNF286B, EPN2, AC124066.1, SLC47A1, ALDH3A2, ALDH3A1, LINC02693, LYRM9, ENSG00000266202, TLCD1, FLOT2, AC024267.6, DHRS13,
ANKRD13B, EFCAB5, SLC6A4, CPD, AC138207.1, RNF135, AC138207.4, RHBDL3, MYO1D, MYO1D-DT, TMEM98, CCL2, LIG3, AC022706.1, ENSG00000267312, PEX12, GGNBP2, DHRS11, ENSG00000275613, TADA2A, DUSP14, ENSG00000289110, AC243571.2, DDX52, SOCS7,
ARHGAP23, SRCIN1, LOC105371762, PCGF2, LOC100287808, PIP4K2B, CACNB1, ENSG00000265460, PNMT, ENSG00000278918, P3H4, NT5C3B, ACLY, STAT5B, AC099811.5, STAT3, HSD17B1-AS1, CCR10, IFI35, NBR2, ENSG00000267340, LOC124904138, LINC00910, ENSG00000288909, ETV4,
MPP2, ENSG00000261514, PYY, TMUB2, ASB16-AS1, AC003102.1, ENSG00000267750, FAM171A2, C1QL1, PLCD3, HEXIM2, ENSG00000224505, HEXIM2-AS2, ARHGAP27, CRHR1, MAPT, KANSL1, EFCAB13, ENSG00000263293, TBKBP1, AC018521.4, HOXB-AS1, PRAC1, CALCOCO2, ENSG00000251461,
B4GALNT2, LINC02075, AC006487.2, FAM117A, KAT7, SAMD14, TMEM92, RSAD1, MYCBPAP, AC021491.1, CACNA1G, ANKRD40, TOB1-AS1, RNU6-1158P, SCPEP1, CLTC, VMP1, PTRH2, APPBP2, ENSG00000259349, TBX4, AC005901.1, MED13, ENSG00000289293, METTL2A,
TLK2, LIMD2, CCDC47, DDX42, MIR6080, AMZ2P1, ENSG00000266473, PSMD12, SLC16A6, MIR635, ABCA5, AC011990.1, ENSG00000228639, LINC01152, SOX9-AS1, ENSG00000266501, CPSF4L, AC032019.1, ENSG00000234721, KIF19, RAB37, NHERF1, FDXR, USH1G, OTOP2,
HID1, KCTD2, ATP5PD, NT5C, ENSG00000279035, MIF4GD, MIF4GD-DT, SLC25A19, TSEN54, SMIM5, AC087749.2, ITGB4, UNC13D, TRIM47, RNF157-AS1, FOXJ1, UBE2O, RHBDF2, SCARNA16, MIR6516, LOC400622, LINC01987, TNRC6C, SYNGR2, BIRC5,
SOCS3, USP36, RBFOX3, CBX4, LINC01979, BAIAP2-DT, BAIAP2, LMTK1, PVALEF, SLC38A10, SLC25A10, AC145207.2, ARHGDIA, NPB, ASPSCR1, LRRC45, CENPX, AC132872.1, FOXK2, USP14, THOC1, ENSG00000263884, COLEC12, CLUL1, AP001178.1,
NDC80, METTL4, MYL12B, MYL12-AS1, DLGAP1-AS6, AP002478.2, TMEM200C, LOC121725015, AP001021.3, PTPRM, AP001094.2, RAB12, GACAT2, AP000864.1, NDUFV2, ENSG00000265257, ENSG00000288939, VAPA, GNAL, AP005137.2, PRELID3A, AP002505.1, ZNF519, SNRPD1, AC106037.2,
GATA6, GATA6-AS1, AC027449.1, RBBP8, AC090912.1, MIR4741, AQP4-AS1, AQP4, CDH2, AC017100.1, GAREM1, LOC112268208, ENSG00000228835, CCDC178, GALNT1, RMP24, ENSG00000278986, TPGS2, KIAA1328, LOC124904288, SETBP1, ATP5F1A, ARK2N, PIAS2, KATNAL2,
IER3IP1, ENSG00000267228, SMAD2, CTIF, ENSG00000278983, SMAD7, ENSG00000280335, MYO5B, MBD1, CXXC1, ELAC1, ENSG00000267699, MEX3C, MBD2, CCDC68, TCF4, LINC01416, AC009271.1, AC090340.1, AC027097.2, ATP8B1, AC105105.1, ALPK2-AS1, LMAN1, PMAIP1,
RELCH, PIGN, PHLPP1, ENSG00000266304, LOC100421257, ZNF407, ZNF407-AS1, ZNF516-AS1, ZNF236, ZNF236-DT, MBP, GALR1, CTDP1, CTDP1-DT, AC068473.5, PLPP2, SHC2, CDC34, POLRMT, RPS2P52, PTBP1, PLPPR3, CFD, KISS1R, CNN2,
ARHGAP45, MIDN, PWWP3A, GAMT, DAZAP1, REEP6, PCSK4, MBD3, TCF3, KLF16, ADAT3, CSNK1G2, IZUMO4, MOB3A, PEAK3, TMPRSS9, LINC01775, GADD45B, ZNF57, SMIM24, HMG20B, CACTIN, PIP5K1C, AC016586.1, CHAF1A,
AC011498.1, HDGFL2, TIPE1, TICAM1, TINCR, ENSG00000289543, ENSG00000267299, MLLT1, SH2D3A, PEX11G, ENSG00000268614, CAMSAP3, STXBP2, AC008763.1, TRAPPC5, TIMM44, AC010336.8, FBN3, CERS4, RAB11B, RAB11B-AS1, HNRNPM, ENSG00000279827, ZNF558, MBD3L1,
AC008734.2, ZNF317, ZNF266, ENSG00000287275, ENSG00000196605, ANGPTL6, ATG4D, KRI1, MIR199A1, CARM1, SMARCA4, LDLR, RGL3, ELAVL3, ZNF709, ENSG00000269755, ZNF791, ZNF490, MIR5684, PRDX2, THSD8, RNASEH2A, YJU2B, ZSWIM4, RFX1,
AC022098.4, MISP3, MIR1199, LOC124904642, AC011509.2, ENSG00000266913, PKN1, NDUFB7, ADGRE2, SYDE1, ENSG00000268564, AKAP8, EPS15L1, ENSG00000289330, C19orf44, CALR3, CHERP, AC008764.6, ANKLE1, AC010463.3, ANO8, BST2, BISPR, SLC27A1, MAP1S,
CCDC124, ARRDC2, ENSG00000241464, PGPEP1, AC010335.1, KXD1, REX1BD, CRLF1, KLHL26, UPF1, CILP2, ATP13A1, ZNF14, ZNF253, ZNF682, ZNF66, ZNF431, LOC105372321, AC008798.2, ENSG00000266910, ENSG00000267692, PDCD5, LRP3, AC008738.3, CEBPG,
PEPD, CHST8, ENSG00000270849, AC010504.1, PDCD2L, UBA2, HPN, USF2, MAG, KMT2B, TYROBP, ALKBH6, ENSG00000248101, LOC101927572, TBCB, POLR2I, ENSG00000279504, CAPNS1, ZFP14, ZNF829, ZNF383, ZNF875, ZFP30, DPF1, SPINT2,
ENSG00000267748, PSMD8, TSLIG3C, MAP4K1, EIF3K, ACTN4, FBXO27, ENSG00000269519, C19orf47, SERTAD1, AC010271.2, LTBP4, MIA, EGLN2, RPS19, ARHGEF1, ZNF574, ENSG00000289115, PRR19, LYPD3, KCNN4, MIR8085, NECTIN2, TOMM40, ENSG00000267282,
APOE, NKPD1, EXOC3L2, POLR1G, FOSB, DMWD, FOXA3, IRF2BP1, MYPOP, PPP5D1P, CALM3, ENSG00000279161, PRKD2, AC008635.1, STRN4, FKRP, AC008622.2, ENSG00000269014, CCDC9, AC008532.1, BICRA, AC010519.1, BICRA-AS2, NOP53, SYNGR4,
GRWD1, MAMSTR, PLEKHA4, PPP1R15A, CGB2, SNRNP70, RPS11, COX6CP7, PRMT1, VRK3, ZNF473, POLD1, KLK13, ZNF808, ZNF83, ZNF320, ZNF321P, ENSG00000228323, CACNG6, PRPF31, TFPT, AC245884.1, AC245884.9, LENG8, LENG8-AS1,
LENG9, CDC42EP5, DNAAF3, LOC124904795, GARIN5B, IL11, TMEM190, ISOC2, SBK2, ZNF524, ZNF581, ZNF580, ZNF667-AS1, ZNF667, ENSG00000268750, ZNF256, ZNF606, ZNF606-AS1, ZNF135, RNF225, ZNF324B, SLC27A5, AC012313.9, TRIM28, FAM110C,
TRAPPC12, ADI1, LOC124907725, ENSG00000291325, SOX11, ENSG00000224128, AC108025.1, AC007463.1, MBOAT2, AC093904.1, IAH1, TAF1B, GRHL1, LOC105373422, AC104794.3, ROCK2, AC009486.1, DDX1, MYCNUT, AC010745.4, SDC1, RHOB, ENSG00000290108, HS1BP3, MFSD2B,
ITSN2, DPYSL5, OST4, EMILIN1, SLC30A3, GTF3C2, GTF3C2-AS2, NRBP1, TRMT61B, SPAST, YIPF4, LTBP1, AC007378.1, FEZ2, RMDN2, HNRNPLL, ARHGEF33, ENSG00000227028, LINC02898, AC013480.1, COX7A2L, LINC01819, ZFP36L2, LINC01126, LRPPRC,
ENSG00000288707, ENSG00000274520, AC009236.2, RHOQ, ATP6V1E2, MSH2, KCNK12, EML6, ENSG00000290071, ENSG00000227799, PRORSD1P, RNU6-775P, CCDC85A, ENSG00000289529, FAM161A, ENSG00000289247, CCT4, COMMD1, VPS54, LINC02579, RAB1A, MEIS1-AS2, LINC01829, PPP3R1, PPP3R1-AS1,
APLF, FBXO48, ANTXR1, AAK1, ANXA4, SMANTIS, PCBP1-AS1, PCYOX1, TGFA, FIGLA, TEX261, LOC105374796, ENSG00000258881, AC007881.2, ENSG00000289615, SPR, DGUOK-AS1, BOLA3, BOLA3-DT, MTHFD2, AC073263.2, MOGS, AC005041.5, TTC31, CCDC142,
PCGF1, TLX2, HK2-DT, CTNNA2, ENSG00000229560, RNU6-685P, TCF7L1, GNLY, REEP1, KDM3A, CHMP3, ANKRD36BP2, TEKT4, RN7SL575P, MRPS5, ZNF892, ENSG00000289370, PROM2, KCNIP3, STARD7, ENSG00000204685, CIAO1, ARID5A, KANSL3, CNNM3,
ENSG00000289135, FAM178B, ENSG00000270252, INPP4A, MGAT4A, TSGA10, AC079447.1, C2orf15, LINC01104, NMS, LINC01849, MAP4K4, MIR4772, ENSG00000233639, TGFBRAP1, SLC5A7, EDAR, MIR4435-2, MIR4435-2HG, ENSG00000227842, ZC3H6, RGPD8, CHCHD5, ENSG00000234997, MIR1302-3,
ENSG00000287165, WASH2P, C2orf76, EPB41L5, TMEM185B, LINC01101, LOC124907880, BIN1, AC110926.2, CYP27C1, SFT2D3, AMMECR1L, AC012306.2, SMPD4, MZT2B, ARHGEF4, MED15P3, SMPD4BP, MZT2A, CDRT15P3, ENSG00000230992, TMEM163, CCNT2, ENSG00000224043, ENSG00000228134,
QTMAN, ZEB2, ZEB2-AS1, ORC4, MBD5, LOC105373682, AC012501.2, GALNT13, AC074099.1, ERMN, PKP4, CCDC148, LINC01806, GALNT3, AC009495.3, STK39, ENSG00000213160, GORASP2, HAT1, ENSG00000232788, ENSG00000230104, ALDH7A1P2, OLA1, CHN1, HOXD8,
IFT70B, CHROMR, FKBP7, ENSG00000234595, DNAJC10, COL5A2, SLC40A1, AKAP19, SF3B1, SATB2-AS1, CLK1, CASP8, FAM117B, NRP2, ENSG00000227946, CMKLR2, ADAM23, KLF7, MIR7845, PIKFYVE, MAP2, SMARCAL1, ENSG00000235042, CATIP, CATIP-AS2,
AC021016.3, USP37, CNOT9, LOC124906119, CRYBA2, MIR375, CFAP65-AS1, RETREG2, ZFAND2B, DNAJB2, PAX3, CT75, SLC16A14, ITM2C, MIR4777, ENSG00000204121, EFHD1, NEU2, AGAP1, GBX2, RAMP1, SCLY, KLHL30, LINC02610, AC012485.1,
TWIST2, AC093802.2, CAPN10, CAPN10-DT, GPR35, MTERF4, ENSG00000289253, PPP1R7, PASK, FARP2, AC114730.1, ENSG00000215023, ENSG00000235151, LINC03100, ENSG00000291147, SOX12, ANGPT4, RAD21L1, SDCBP2, NSFL1C, LOC100289473, EBF4, PCED1A, VPS16, MRPS26,
UBOX5, FASTKD5, ADISSP, SMOX, TMEM230, CDS2, PCNA, CRLS1, MCM8-AS1, ENSG00000182621, ENSG00000228438, PAK5, AL354824.1, AL050403.2, JAG1, AL158042.1, ISM1, BFSP1, KAT14, PET117, RNU2-56P, ZNF133, DZANK1, POLR3F, SMIM26,
ENSG00000284776, ENSG00000232675, KIZ, GZF1, ENSG00000279322, PYGB, ABHD12, GINS1, DEFB124, ENSG00000289875, ID1, POFUT1, PLAGL2, NOL4L, MAPRE1, E2F1, ZNF341, LOC124904890, RALY, RALY-AS1, ITCH, ENSG00000289720, GGT7, MYH7B, GSS,
ROMO1, NFS1, PHF20, NORAD, DLGAP4, RAB5IF, ENSG00000289373, GHRH, AL034422.1, SLC32A1, SGK2, TOX2, FITM2, ENSG00000168746, TTPAL, ADA, RIMS4, KCNS1, AL021578.1, DBNDD2, TNNC2, SNX21, AL162458.1, NCOA5, MKRN7P,
ENSG00000289848, SULF2, PREX1, ARFGEF2, KCNB1, PTGIS, SPATA2, RNF114, CEBPB, MIR645, PARD6B, ATP9A, AL109806.2, BMP7, LOC112268270, RAE1, ENSG00000218018, CIMIP1, VAPB, CTSZ, MIR3195, TAF4, LOC105372705, HRH3, LAMA5,
RPS21, RPS21-DT, SLCO4A1, AL357033.1, COL9A3, AL117379.1, ENSG00000272259, MIR124-3, FLJ16779, LOC105372725, FNDC11, HELZ2, GMEB2, MHENCR, RTEL1-TNFRSF6B, ENSG00000273047, SAMD10, PCMTD2, LOC102724159, LOC105377134, HSPA13, AP001172.2, CXADR, BTG3-AS1, BTG3,
CHODL, LINC00158, APP, APP-DT, RWDD2B, TIAM1-AS1, AP000254.2, SCAF4, PAXBP1, EPCIP-AS1, IFNGR2, DNAJC28, CLIC6, CLDN14, AP000696.2, SIM2, PIGP, DYRK1A, AP001437.1, AP001437.2, KCNJ6, ETS2, ENSG00000235888, BRWD1, ENSG00000255568,
GET1, ENSG00000289322, PDE9A, LINC01668, WDR4, NDUFV3, PKNOX1, CSTB, RRP1, ENSG00000274225, KRTAP10-12, PTTG1IP, SSR4P1, ADARB1, ENSG00000273796, ENSG00000288885, LOC101928796, AP001476.2, DIP2A, ENSG00000289421, ENSG00000289511, IL17RA, TMEM121B, LINC01664, TMEM191B,
CLDN5, GP1BB, GNB1L, RTL10, ENSG00000289960, DGCR8, ZDHHC8, RTN4R, ENSG00000290950, SNAP29, PI4KA, ENSG00000285314, THAP7, THAP7-AS1, LRRC74B, ENSG00000206145, ENSG00000290799, MIR130B, YPEL1, ZNF280B, GNAZ, ZDHHC8BP, ENSG00000227755, GUSBP11, ENSG00000290440,
ZNF70, C22orf15, MMP11, SMARCB1, MIF, AC253536.3, SUSD2, SPECC1L, SPECC1L-ADORA2A, ADORA2A, SGSM1, LRP5L, CRYBB2P1, GRK3, GRK3-AS1, TPST2, Z99774.1, MIATNB, ENSG00000276991, ENSG00000231369, Z97353.2, LOC105372980, PITPNB, TTC28-AS1, ENSG00000277460,
RASL10A, MTMR3, LIF, LIF-AS2, ENSG00000248751, SF3A1, CCDC157, SEC14L2, ENSG00000249590, SEC14L6, GAL3ST1, SLC35E4, OSBP2, YWHAH-AS1, Z95114.2, AL022313.2, PVALB, CSF2RB, ENSG00000287236, KCTD17, GCAT, POLR2F-AS1, SLC16A8, ENSG00000291015, NPTXR,
CBX6, APOBEC3D, CBX7, TAB1, MIEF1, MIURF, TMA7B, SACK1F, MRTFA, SLC25A17, EP300-AS1, CHADL, CSDC2, LOC105373044, CCDC134, NFAM1, CYB5R3, A4GALT, ARFGAP3, Z82214.1, LINC01656, FBLN1, WNT7B, LOC730668, CDPF1,
ENSG00000289858, GTSE1, GTSE1-DT, TRMU, BRD1, ALG12, CRELD2, BX539320.1, TTLL8, PANX2, TRABD-AS1, TUBGCP6, HDAC10, SCO2, KLHDC7B, CHKB, CHKB-DT, MAPK8IP2, CNTN4, TRNT1, LOC124906209, SSUH2, ENSG00000291007, SRGAP3, SRGAP3-AS4,
BRPF1, TTLL3, JAGN1, IRAK2, ATP2B2, MKRN2, HDAC11, HDAC11-AS1, NR2C2, FGD5-AS1, SH3BP5, RFTN1, PLCL2, ENSG00000228956, UBE2E2, UBE2E2-DT, C11orf98P3, NR1D2, THRB, ENSG00000228791, ENSG00000265028, ENSG00000272554, EOMES, RBMS3-AS3, TGFBR2,
OSBPL10, ZNF860, GPD1L, CMTM6, FBXL2, LOC124909362, CLASP2, TRANK1, MYRIP, ZNF620, ZKSCAN7, ZNF501, TMEM158, FYCO1, ENSG00000288717, CCR3, AC104304.3, ALS2CL, PTH1R, CCDC12, SCAP, SMARCC1, CDC25A, PLXNB1, TREX1,
SLC26A6, CELSR3, PRKAR2A, PRKAR2A-AS1, SLC25A20, MIR425, MIR191, RHOA, TCTA, ENSG00000290318, SEMA3F, SLC38A3, MIR5787, IFRD2, RASSF1, RASSF1-AS1, PCBP4, ENSG00000285685, ENSG00000242797, BAP1, PHF7, GLT8D1, SPCS1, NEK4, ENSG00000243696,
MUSTN1, SFMBT1, ENSG00000280417, CHDH, IL17RB, AC115282.2, WNT5A, APPL1, HESX1, SLMAP, PXK, FAM107A, CFAP20DC, ENSG00000243295, PTPRG, RPS10P10, PSMD6, PRICKLE2-AS3, ADAMTS9, MAGI1, EOGT, ENSG00000244513, LINC00877, LOC124909396, SHQ1,
LINC00960, ROBO2, VGLL3, ARL13B, LOC124909397, TFG, NXPE3, ABHD10, CD200, AC026341.1, ENSG00000288896, TEX55, POGLUT1, TIMMDC1, ENSG00000272662, HSPBAP1, ADCY5, HACD2, ENSG00000288806, KALRN, ENSG00000244286, ZNF148, ENSG00000289324, OSBPL11, FAM86JP,
LINC02614, AC092903.2, SLC41A3, SLC41A3-AS1, ZXDC, CHCHD6, ENSG00000280053, ENSG00000289641, ENSG00000290035, ENSG00000288769, MIR6825, RNU6-823P, EEFSEC, LINC02014, ATP2C1, ASTE1, NEK11, NUDT16-DT, NUDT16, UBA5, ACAD11, RAB6B, ENSG00000214289, CEP70, COPB2,
COPB2-DT, RBP1, CLSTN2, SPSB4, PXYLP1, AC117383.1, ENSG00000288585, RASA2, LRRC78P, RNF7, ENSG00000285558, GK5, PCOLCE2, CHST2, AC131210.1, ENSG00000243620, HLTF, HLTF-AS1, HPS3, TM4SF4, PFN2, ENSG00000289086, AC117394.2, ENSG00000289885, DHX36,
MISO1, LINC00886, LINC02029, VEPH1, MFSD1, AC080013.5, PPM1L, B3GALNT1, NMD3, ZBBX, CLDN11, ENSG00000285218, ENSG00000289233, AC026316.2, PLD1, PEX5L, FXR1, ATP11B, ENSG00000240063, MCF2L2, MAP6D1, ABCF3, MIR1224, CLCN2, CHRD,
C3orf70, DGKG, ENSG00000197099, P3H2, P3H2-AS1, ENSG00000232874, ENSG00000271483, AC046143.2, LINC01972, LINC01968, ACAP2, MIR570, SDHAP2, LINC00885, ENSG00000289219, PCYT1A, UBXN7-AS1, FBXO45, WDR53, PIGX, CEP19, PIGZ, RUBCN, DRC9, LMLN,
ZNF732, PCGF3, AC139887.5, FAM53A, FGFR3, LETM1, NSD2, AL645924.1, FAM193A, SLC75A1, ENSG00000249673, NOP14, GRK4, CRMP1, ENSG00000289414, JAKMIP1-DT, ENSG00000286176, TADA2B, CFAP184, ENSG00000290015, ACOX3, AC105345.1, ENSG00000258507, KCNIP4, ADGRA3,
CCDC149, PI4K2B, SEL1L3, AC079772.1, ARAP2, ARAP2-AS1, NWD2, KLF3, LIAS, RPL9, PDS5A, RHOH, LINC00682, SLC30A9, SHISA3, GUF1, SLAIN2, RASL11B, SCFD2, LNX1, LOC100506444, ARL9, CENPC, NUP54, ENSG00000286074,
SOWAHB, MRPL1, ANTXR2, CFAP299, ENSG00000284516, LIN54, NKX6-1, SPARCL1, FAM13A, CCSER1, EIF4E, AC019131.1, H2AZ1, ENSG00000245322, SLC39A8, ENSG00000246560, AC004053.1, DKK2, SGMS2, CYP2U1, CYP2U1-AS1, LEF1, LEF1-AS1, SEC24B, SEC24B-AS1

Transcription factor: TFAP2A (transcription factor AP-2 alpha)
